Set: Tiopronin
Species: Homo sapiens
Database: Harmonizome dataset CTD Gene-Chemical Interactions
Link: http://ctdbase.org/detail.go?type=chem&acc=D008625
Set type: chemical
Association: gene-chemical associations by manual literature curation
Measurement: association by literature curation

Genes (10):
GSTP1, ABCB1, SOD1, CCL2, TNF, CYP2E1, HLA-B, NOS2, HMOX1, ABCC1
